Disease: boutonneuse fever
Species: Mus musculus
Database: Alliance of Genome Resources disease annotations
Description: A spotted fever that has material basis in Rickettsia conorii subsp conorii, which is transmitted by dog tick (Rhipicephalus sanguineus). The infection has symptom fever, has symptom eschar (usually single), has symptom regional adenopathy, has symptom maculopapular rash on extremities.
Identifier: DOID:14095
Synonyms: African tick typhus; Boutonneuse disease; Boutonneuse fevers; Kenyan tick typhus; Kenya tick typhus; Marseilles fever
Parent terms: is a spotted fever
Evidence codes: IEA electronic annotation

Associated genes (2):
- C3 (complement component 3): marker via orthology, IEA based on C3 (Hsa)
- Cfb (complement factor B): marker via orthology, IEA based on CFB (Hsa)
